# Sfmbt2

Organism: Mus musculus
Source: miEAA, NPInter mature

microRNAs (2):
mmu-miR-6240, mmu-miR-669m-3p
